Organism: Homo sapiens
Source: miEAA, miRPathDB GO Biological process mature

microRNAs (8):
hsa-miR-185-5p, hsa-miR-186-5p, hsa-miR-199a-5p, hsa-miR-21-5p, hsa-miR-222-3p, hsa-miR-223-3p, hsa-miR-708-5p, hsa-miR-9-5p

microRNA set: axon extension
